Transcription factor: ZFX (zinc finger protein X-linked)
Species: Homo sapiens
Database: ChEA3 tissue library, urinary
Content: genes co-expressed with the factor in samples of this tissue

Co-expressed genes (300):
MGA, LATS1, NHLRC2, ZNF451, ALG10B, ZNF772, RLIM, CEP97, SENP6, NPAT, SENP5, DCP2, ANGEL2, ZNF714, USP37, ZBTB37, PYGO1, ZNF678, CCNT1, ZNF234, ZNF268, PANK3, ZFP30, ERCC6L2, RAPGEF6,
SLF2, HACE1, ICE2, CTDSPL2, SMAD5, MTX3, EVI5, ZNF507, ZNF568, HELZ, ZNF543, AFG2A, SAMD8, UBN2, FNIP1, DICER1, PCNX1, ZNF260, MCM9, RNF169, CEP57L1, BRD7P4, ZNF264, CPSF2, ZC3H14,
TBC1D12, ZNF81, SYDE2, SOCS4, COLEC12, S100PBP, PHF3, TASOR, ZNF106, CACUL1, GPATCH2L, TUT4, ZFAND4, ZNF850, BMPR1A, JMY, ZFP82, HOOK3, ZNF283, ZFP14, AQR, ZNF235, ZYG11B, RC3H1, APPBP2,
PAPOLG, LINS1, MRPS30, ZNF8, ATXN1, SCAI, ZNF782, PBRM1, GK5, NSD1, DDX6, ZZZ3, NAA25, CCP110, GAPVD1, ZNF207, TOR1AIP2, ACVR2B, SUV39H2, PIK3C3, KANSL1, ZSCAN12, MPHOSPH9, KLHL11, POLK,
APC, GRK3, ALMS1, RPGRIP1L, CRLF3, ZNF460, LIN7C, ZFYVE16, ZBTB10, CLASP2, ZNF776, ZNF570, KLHL28, RBAK, DDX52, ZNF546, DCAF10, AKAP10, UBR2, RBM41, PTBP2, ZNF724, ZSCAN29, ZNF100, ZNF790,
ZNF483, ZNF594, BPTF, RICTOR, RUFY2, RP3-472M2.2, THADA, REV3L, PURB, ZNF292, SCAF8, FBXW2, ELF2, ZNF644, PIKFYVE, OTUD3, SLC60A2, XRN1, PHLPP2, ZNF566, ZNF549, RO60, DGKE, MED23, RPS6KB1,
LSM11, SYAP1, TOGARAM1, PCDH9, GDAP2, TMED8, TMOD2, ZNF548, ZNF708, ATP6V0A2, CBX5, NAPB, AGO3, NAA16, THAP5, PCDHGB8P, ARIH1, NEK4, MYO9A, SHPRH, SPAST, BTBD7, MMS22L, ZNF557, MTPAP,
GPALPP1, PIAS2, ZNF430, EDRF1, APAF1, ZNF527, RBM12B, ATM, ZNF484, ZNF17, TAF1D, KIF1B, N4BP2L2, POMK, GXYLT2, ZNF107, TRAPPC8, CEP85L, CCSAP, B3GALNT2, ATF7IP, FBXL4, MATR3, DMTF1, TRAF6,
SMYD4, FERRY3, XPO1, ZNF829, LRIG2, ZNF614, KRABD2, RP11-75A9.3, CEP83, HAUS3, ZNF529, ZNF37BP, LRRC58, UBXN2A, ZNF620, PROX2, PCM1, MON2, ZNF230, LINC02210, PDE12, NUP42, MCPH1, DOCK7, SMG1,
LYRM7, DOP1A, PPARGC1B, PTCD2, MYSM1, MAPKAPK5, RP11-428G5.7, MBD5, GTPBP10, PHF20L1, ZNF431, TUBGCP4, FZD3, ZNF24, DNAJC24, POU2F1, TAS2R30, UBE2W, CCDC66, ZRANB3, PTAR1, CEP112, AP4E1, RBM28, ZNF555,
TVP23C, ATG2B, DCAF16, RP11-226E21.4, ZNF121, NCBP3, RNF217, ZNF329, FANCM, KCTD9P1, HUS1, TADA2A, RALGAPA1, UBR1, VMA21, RC3H2, CEP68, SLC30A7, RP5-916O11.3, KDM5A, VIRMA, ARL17B, SLC16A10, PLEKHM3, ZNF461,
SBNO1, TMEM65, TTLL7, ZNF551, PRDM6, BMS1P1, ZSCAN23, ZNF891, TNRC6B, LCOR, RP11-1174L13.2, FLVCR1, ZNF417, ZNF621, CDON, ST7L, THAP6, BORCS5, N4BP2, FAM151B, ZNF765, SMAD9, WDR7, ZBED6, NPHP3
